# CCUGUCU

Organism: Homo sapiens
Source: miEAA, miRBase Seed family mature

microRNAs (2):
hsa-miR-5699-3p, hsa-miR-4421
